Phenotype: protein localization to adherens junction
Species: Danio rerio
Database: ZFIN single-gene phenotypes, by affected structure or process
Description: Any process in which a protein is transported to, and/or maintained at the adherens junction.
Identifier: GO:0071896
Synonyms: protein localisation in adherens junction; protein localisation in cell-cell adherens junction; protein localisation to adherens junction; protein localisation to cell-cell adherens junction; protein localization in adherens junction; protein localization in cell-cell adherens junction
Parent terms: is a protein localization to cell-cell junction
Aspect: biological process

Genes whose perturbation gives this phenotype (4):
- arhgef7b (Rho guanine nucleotide exchange factor 7b): (disrupted) WT + MO6-arhgef7b ZDB-PUB-100427-4
- hs2st1a (heparan sulfate 2-O-sulfotransferase 1a): (disrupted) AB + MO2-hs2st1a ZDB-PUB-120227-9; (disrupted) AB + MO1-hs2st1a ZDB-PUB-120227-9
- lama5 (laminin subunit alpha 5): (arrested) lama5<m538/m538> (AB) ZDB-PUB-071009-13
- rhov (ras homolog family member V): (disrupted) WT + MO1-rhov ZDB-PUB-100427-4; (disrupted) WT + MO2-rhov ZDB-PUB-100427-4
